Transcription factor: EGR1 (early growth response 1)
Organism: Homo sapiens
Source: TFLink, small- and large-scale evidence (part 2 of 5)

Targets, continued:
CTNNAL1, CTNNB1, CTNNBIP1, CTNNBL1, CTNND1, CTNND2, CTPS1, CTPS2, CTR9, CTRB1, CTRB2, CTRC, CTRL, CTSA, CTSB, CTSC, CTSD, CTSF, CTSH, CTSL, CTSO, CTSV, CTSW, CTSZ, CTTN,
CTTNBP2, CTTNBP2NL, CTU1, CTU2, CTXN1, CTXN2, CTXN3, CTXND2, CUBN, CUEDC1, CUEDC2, CUL1, CUL2, CUL3, CUL4A, CUL4B, CUL5, CUL7, CUL9, CUTA, CUTC, CUX1, CUX2, CUZD1, CWC15,
CWC22, CWC25, CWC27, CWF19L1, CWF19L2, CWH43, CX3CL1, CXADR, CXCL1, CXCL12, CXCL14, CXCL16, CXCL17, CXCL2, CXCL3, CXCL5, CXCL6, CXCL8, CXCR1, CXCR3, CXCR4, CXCR6, CXorf49, CXorf58, CXorf65,
CXXC1, CXXC4, CXXC5, CYB561, CYB561A3, CYB561D1, CYB561D2, CYB5A, CYB5B, CYB5D1, CYB5D2, CYB5R1, CYB5R2, CYB5R3, CYB5R4, CYB5R5, CYBA, CYBC1, CYBRD1, CYC1, CYCS, CYFIP1, CYFIP2, CYGB, CYLD,
CYP11B2, CYP1A1, CYP1A2, CYP1B1, CYP20A1, CYP24A1, CYP26A1, CYP26B1, CYP26C1, CYP27A1, CYP27B1, CYP27C1, CYP2A7, CYP2B6, CYP2C18, CYP2E1, CYP2F1, CYP2R1, CYP2S1, CYP2U1, CYP2W1, CYP39A1, CYP3A43, CYP46A1, CYP4A11,
CYP4A22, CYP4B1, CYP4F11, CYP4F12, CYP4F2, CYP4F22, CYP4F3, CYP4V2, CYP4X1, CYP4Z1, CYP51A1, CYP7B1, CYP8B1, CYREN, CYRIA, CYRIB, CYS1, CYSRT1, CYSTM1, CYTH1, CYTH2, CYTH3, CYTH4, CYTIP, CYTL1,
CYYR1, CZIB, D2HGDH, DAAM1, DAAM2, DAB1, DAB2, DAB2IP, DACH1, DACT1, DACT2, DACT3, DAD1, DAG1, DAGLA, DAGLB, DALRD3, DAND5, DAO, DAP, DAP3, DAPK1, DAPK2, DAPK3, DAPL1,
DAPP1, DARS1, DARS2, DAXX, DAZAP1, DAZAP2, DAZL, DBF4, DBF4B, DBH, DBI, DBN1, DBNDD1, DBNDD2, DBNL, DBP, DBR1, DBT, DBX1, DBX2, DCAF1, DCAF11, DCAF12, DCAF12L1, DCAF13,
DCAF15, DCAF16, DCAF17, DCAF4, DCAF5, DCAF6, DCAF7, DCAF8, DCAKD, DCANP1, DCBLD1, DCBLD2, DCC, DCD, DCDC2, DCDC2C, DCHS1, DCHS2, DCK, DCLK1, DCLK2, DCLRE1A, DCLRE1B, DCLRE1C, DCN,
DCP1A, DCP1B, DCPH1, DCPS, DCSTAMP, DCTD, DCTN1, DCTN2, DCTN3, DCTN4, DCTN5, DCTN6, DCTPP1, DCUN1D1, DCUN1D2, DCUN1D3, DCUN1D4, DCXR, DDA1, DDAH1, DDAH2, DDB1, DDB2, DDC, DDHD1,
DDHD2, DDI2, DDIAS, DDIT3, DDIT4, DDN, DDO, DDOST, DDR1, DDR2, DDRGK1, DDX1, DDX10, DDX11, DDX17, DDX18, DDX19A, DDX19B, DDX20, DDX21, DDX23, DDX24, DDX25, DDX27, DDX28,
DDX31, DDX39B, DDX3X, DDX3Y, DDX4, DDX41, DDX42, DDX43, DDX46, DDX47, DDX49, DDX5, DDX50, DDX51, DDX52, DDX54, DDX55, DDX56, DDX59, DDX6, DDX60L, DEAF1, DECR1, DECR2, DEDD,
DEDD2, DEF6, DEF8, DEFB1, DEFB112, DEFB115, DEFB119, DEFB124, DEGS1, DEGS2, DEK, DELE1, DELEC1, DEMA1, DENND10, DENND11, DENND1A, DENND1B, DENND1C, DENND2A, DENND2B, DENND2C, DENND2D, DENND3, DENND4A,
DENND4B, DENND4C, DENND5A, DENND5B, DENND6A, DENND6B, DENR, DEPDC1, DEPDC1B, DEPDC4, DEPDC5, DEPDC7, DEPP1, DEPTOR, DERL2, DERL3, DERPC, DES, DESI1, DESI2, DET1, DEUP1, DEXI, DFFA, DFFB,
DGAT1, DGAT2, DGCR2, DGCR6, DGCR6L, DGCR8, DGKA, DGKB, DGKD, DGKE, DGKG, DGKH, DGKI, DGKQ, DGKZ, DGLUCY, DGUOK, DHCR24, DHCR7, DHDDS, DHDH, DHFR, DHFR2, DHH, DHODH,
DHPS, DHRS1, DHRS11, DHRS12, DHRS13, DHRS3, DHRS7B, DHRS9, DHRSX, DHTKD1, DHX15, DHX16, DHX29, DHX30, DHX32, DHX33, DHX34, DHX35, DHX36, DHX37, DHX38, DHX57, DHX58, DHX8, DHX9,
DIABLO, DIAPH1, DIAPH2, DICER1, DIDO1, DIMT1, DIO1, DIO3, DIP2A, DIP2B, DIP2C, DIP2C-AS1, DIPK1A, DIPK1B, DIPK1C, DIPK2A, DIPK2B, DIRAS1, DIS3, DIS3L, DIS3L2, DISC1, DISP1, DISP2, DISP3,
DIXDC1, DKC1, DKFZp434P228, DKK1, DKK3, DKKL1, DLAT, DLC1, DLD, DLEC1, DLEU1, DLEU7, DLG1, DLG2, DLG3, DLG4, DLG5, DLGAP1, DLGAP2, DLGAP3, DLGAP4, DLGAP5, DLK1, DLK2, DLL1,
DLL3, DLL4, DLST, DLX1, DLX2, DLX3, DLX4, DLX5, DLX6, DMAC1, DMAC2, DMAC2L, DMAP1, DMBT1, DMBX1, DMC1, DMD, DMGDH, DMKN, DMPK, DMRT1, DMRT2, DMRT3, DMRTA1, DMRTA2,
DMRTB1, DMRTC2, DMTF1, DMTN, DMWD, DMXL1, DMXL2, DNA2, DNAAF1, DNAAF10, DNAAF11, DNAAF19, DNAAF3, DNAAF5, DNAAF6, DNAAF8, DNAAF9, DNAH1, DNAH10, DNAH11, DNAH14, DNAH17, DNAH2, DNAH3, DNAH5,
DNAH6, DNAH7, DNAH8, DNAH9, DNAI1, DNAI2, DNAI3, DNAI4, DNAI7, DNAJA1, DNAJA2, DNAJA3, DNAJA4, DNAJB1, DNAJB11, DNAJB12, DNAJB13, DNAJB14, DNAJB2, DNAJB4, DNAJB5, DNAJB6, DNAJB8, DNAJB9, DNAJC1,
DNAJC10, DNAJC11, DNAJC13, DNAJC14, DNAJC16, DNAJC17, DNAJC18, DNAJC19, DNAJC2, DNAJC21, DNAJC22, DNAJC24, DNAJC25, DNAJC25-GNG10, DNAJC27, DNAJC28, DNAJC3, DNAJC30, DNAJC4, DNAJC5, DNAJC5B, DNAJC5G, DNAJC6, DNAJC7, DNAJC8,
DNAL4, DNALI1, DNASE1, DNASE1L1, DNASE1L2, DNASE1L3, DNASE2, DNER, DNHD1, DNLZ, DNM1, DNM1L, DNM2, DNM3, DNMBP, DNMT1, DNMT3A, DNMT3B, DNMT3L, DNPEP, DNPH1, DNTTIP1, DNTTIP2, DOC2A, DOCK1,
DOCK10, DOCK11, DOCK2, DOCK3, DOCK4, DOCK5, DOCK6, DOCK7, DOCK8, DOCK9, DOHH, DOK1, DOK2, DOK3, DOK4, DOK5, DOK6, DOK7, DOLK, DOLPP1, DONSON, DOP1A, DOP1B, DORIP1, DOT1L,
DPAGT1, DPCD, DPEP1, DPEP2, DPEP3, DPF1, DPF2, DPF3, DPH1, DPH2, DPH3, DPH5, DPH6, DPH7, DPM1, DPM2, DPM3, DPP10, DPP3, DPP4, DPP6, DPP7, DPP8, DPP9, DPT,
DPY19L1, DPY19L2, DPY19L3, DPY19L4, DPY30, DPYD, DPYS, DPYSL2, DPYSL3, DPYSL4, DPYSL5, DQX1, DR1, DRAM1, DRAM2, DRAP1, DRAXIN, DRC10, DRC11, DRC12, DRC2, DRC3, DRC4, DRC5, DRC7,
DRC8, DRC9, DRD1, DRD2, DRD4, DRG1, DRG2, DRGX, DROSHA, DRP2, DSC2, DSCAM, DSCAML1, DSCC1, DSCR4, DSCR8, DSE, DSEL, DSG2, DSN1, DSP, DSPP, DST, DSTN, DSTYK,
DTD1, DTHD1, DTL, DTNA, DTNB, DTNBP1, DTWD1, DTWD2, DTX1, DTX2, DTX3, DTX4, DTYMK, DUOX1, DUOX2, DUS1L, DUS2, DUS3L, DUS4L, DUSP1, DUSP10, DUSP11, DUSP12, DUSP13B, DUSP14,
DUSP15, DUSP16, DUSP18, DUSP2, DUSP22, DUSP23, DUSP28, DUSP29, DUSP3, DUSP4, DUSP5, DUSP6, DUSP7, DUSP8, DUSP9, DUT, DVL1, DVL2, DVL3, DXO, DYDC1, DYM, DYNC1H1, DYNC1I1, DYNC1I2,
DYNC1LI1, DYNC1LI2, DYNC2H1, DYNC2I1, DYNC2I2, DYNC2LI1, DYNLL1, DYNLL2, DYNLRB1, DYNLRB2, DYNLT1, DYNLT2, DYNLT2B, DYNLT3, DYNLT4, DYRK1A, DYRK1B, DYRK2, DYRK3, DYSF, DZIP1L, DZIP3, E2F1, E2F3, E2F4,
E2F5, E2F6, E2F7, E2F8, E4F1, EAF1, EAF2, EAPP, EARS2, EBAG9, EBF1, EBF2, EBF3, EBF4, EBI3, EBNA1BP2, EBP, EBPL, ECD, ECE1, ECE2, ECEL1, ECH1, ECHDC1, ECHDC2,
ECHDC3, ECHS1, ECI1, ECI2, ECM2, ECPAS, ECSIT, EDA, EDA2R, EDAR, EDARADD, EDC3, EDC4, EDEM1, EDEM2, EDEM3, EDF1, EDIL3, EDN1, EDN2, EDN3, EDRF1, EEA1, EED, EEF1A1,
EEF1A2, EEF1AKMT2, EEF1AKMT3, EEF1AKMT4, EEF1AKMT4-ECE2, EEF1B2, EEF1D, EEF1E1, EEF1G, EEF2, EEF2K, EEF2KMT, EEFSEC, EEIG1, EEIG2, EEPD1, EFCAB11, EFCAB12, EFCAB13, EFCAB14, EFCAB6, EFCAB7, EFCAB8, EFCC1, EFEMP1,
EFEMP2, EFHB, EFHC1, EFHC2, EFHD1, EFHD2, EFL1, EFNA1, EFNA2, EFNA3, EFNA4, EFNA5, EFNB1, EFNB2, EFNB3, EFR3A, EFR3B, EFTUD2, EGFL7, EGFL8, EGFLAM, EGFR, EGLN2, EGLN3, EGR1,
EGR2, EGR3, EHBP1, EHBP1L1, EHD1, EHD2, EHD3, EHD4, EHF, EHMT1, EHMT2, EI24, EID1, EID2, EID2B, EIF1, EIF1AD, EIF1AX, EIF1B, EIF2A, EIF2AK1, EIF2AK2, EIF2AK3, EIF2AK4, EIF2B1,
EIF2B2, EIF2B3, EIF2B4, EIF2B5, EIF2D, EIF2S1, EIF2S2, EIF2S3, EIF3A, EIF3B, EIF3D, EIF3E, EIF3F, EIF3G, EIF3H, EIF3I, EIF3J, EIF3K, EIF3M, EIF4A1, EIF4A2, EIF4A3, EIF4B, EIF4E, EIF4E1B,
EIF4E2, EIF4E3, EIF4EBP1, EIF4EBP2, EIF4EBP3, EIF4ENIF1, EIF4G1, EIF4G2, EIF4G3, EIF4H, EIF5, EIF5A, EIF5A2, EIF5AL1, EIF5B, EIF6, EIPR1, ELAC1, ELAC2, ELANE, ELAPOR1, ELAPOR2, ELAVL1, ELAVL2, ELAVL3,
ELAVL4, ELF1, ELF2, ELF3, ELF4, ELF5, ELFN2, ELK1, ELK3, ELK4, ELL, ELL2, ELL3, ELMO1, ELMO2, ELMO3, ELMOD1, ELMOD2, ELMOD3, ELN, ELOA, ELOB, ELOC, ELOF1, ELOVL1,
ELOVL2, ELOVL3, ELOVL4, ELOVL5, ELOVL6, ELOVL7, ELP1, ELP2, ELP3, ELP4, ELP5, ELP6, ELSPBP1, EMB, EMC1, EMC10, EMC2, EMC3, EMC4, EMC6, EMC7, EMC8, EMC9, EMCN, EMD,
EME1, EME2, EMG1, EMID1, EMILIN1, EMILIN2, EMILIN3, EML1, EML2, EML3, EML4, EML5, EML6, EMP2, EMP3, EMSY, EMX1, EMX2, EN1, EN2, ENAH, ENC1, ENDOD1, ENDOG, ENDOU,
ENDOV, ENG, ENGASE, ENHO, ENKD1, ENKUR, ENO1, ENO2, ENO3, ENOPH1, ENOSF1, ENOX2, ENPEP, ENPP1, ENPP2, ENPP3, ENPP5, ENPP6, ENPP7, ENSA, ENTPD1, ENTPD2, ENTPD3, ENTPD4, ENTPD5,
ENTPD6, ENTPD7, ENTPD8, ENTR1, ENTREP1, ENTREP2, ENTREP3, ENY2, EOGT, EOLA1, EOLA2, EOMES, EP300, EP400, EP400P1, EPAS1, EPB41, EPB41L1, EPB41L2, EPB41L3, EPB41L4A, EPB41L4B, EPB41L5, EPB42, EPC1,
EPC2, EPCAM, EPG5, EPHA1, EPHA10, EPHA2, EPHA3, EPHA4, EPHA5, EPHA6, EPHA8, EPHB1, EPHB2, EPHB3, EPHB4, EPHB6, EPHX1, EPHX2, EPHX4, EPM2A, EPM2AIP1, EPN1, EPN2, EPN3, EPO,
EPOP, EPOR, EPPK1, EPRS1, EPS15, EPS15L1, EPS8, EPS8L1, EPS8L2, EPS8L3, EPX, ERAL1, ERAP1, ERAP2, ERBB2, ERBB3, ERBB4, ERBIN, ERC1, ERC2, ERCC1, ERCC3, ERCC4, ERCC5, ERCC6,
ERCC6L, ERCC6L2, ERCC8, EREG, ERF, ERFE, ERFL, ERG, ERG28, ERGIC1, ERGIC2, ERGIC3, ERH, ERI1, ERI2, ERI3, ERICH1, ERICH3, ERICH6, ERICH6B, ERLEC1, ERLIN1, ERLIN2, ERMAP, ERMARD,
ERMP1, ERN1, ERN2, ERO1A, ERO1B, ERP29, ERP44, ERRFI1, ERVFRD-1, ERVK3-1, ESAM, ESCO1, ESCO2, ESD, ESF1, ESM1, ESPL1, ESPN, ESPNL, ESR1, ESR2, ESRP1, ESRP2, ESRRA, ESRRB,
ESS2, ESYT1, ESYT2, ESYT3, ETAA1, ETF1, ETFA, ETFB, ETFDH, ETFRF1, ETHE1, ETNK2, ETNPPL, ETS1, ETS2, ETV1, ETV2, ETV3, ETV4, ETV5, ETV6, ETV7, EVA1B, EVA1C, EVC,
EVC2, EVI5L, EVL, EVPL, EVX1, EVX2, EWSR1, EXD1, EXD2, EXD3, EXO1, EXO5, EXOC1, EXOC2, EXOC3, EXOC3L1, EXOC3L2, EXOC3L4, EXOC4, EXOC5, EXOC6, EXOC6B, EXOC7, EXOC8, EXOG,
EXOSC1, EXOSC10, EXOSC2, EXOSC3, EXOSC4, EXOSC6, EXOSC7, EXOSC8, EXOSC9, EXPH5, EXT1, EXT2, EXTL1, EXTL2, EXTL3, EYA1, EYA2, EYA3, EYS, EZH1, EZH2, EZHIP, EZR, F10, F11,
F11R, F12, F13A1, F13B, F2, F2RL1, F2RL3, F3, F7, F8, FA2H, FAABTP, FAAH, FAAH2, FAAP100, FAAP20, FABP1, FABP3, FABP5, FABP6, FADD, FADS1, FADS2, FADS3, FADS6,
FAF1, FAF2, FAH, FAHD1, FAIM, FAIM2, FAM107A, FAM107B, FAM110A, FAM110B, FAM110C, FAM110D, FAM111A, FAM114A1, FAM114A2, FAM117A, FAM117B, FAM120A, FAM120A2P, FAM120AOS, FAM120B, FAM120C, FAM124A, FAM124B, FAM131A,
FAM131B, FAM131C, FAM133B, FAM135A, FAM135B, FAM13A, FAM13B, FAM13C, FAM149B1, FAM151A, FAM153A, FAM161A, FAM161B, FAM162A, FAM162B, FAM163A, FAM163B, FAM167A, FAM168A, FAM168B, FAM169BP, FAM171A1, FAM171A2, FAM171B, FAM174A,
FAM174B, FAM174C, FAM177A1, FAM178B, FAM180A, FAM180B, FAM181A, FAM181B, FAM182B, FAM184B, FAM185A, FAM186B, FAM187A, FAM187B, FAM193A, FAM193B, FAM194C, FAM199X, FAM204A, FAM20A, FAM20B, FAM20C, FAM216A, FAM217B, FAM219A,
FAM219B, FAM220A, FAM221A, FAM221B, FAM222A, FAM222B, FAM227A, FAM227B, FAM228B, FAM229A, FAM234A, FAM234B, FAM240C, FAM241A, FAM241B, FAM24A, FAM24B, FAM32A, FAM3A, FAM3B, FAM3C, FAM43A, FAM43B, FAM47A, FAM47B,
FAM47E, FAM50B, FAM53A, FAM53B, FAM53C, FAM76A, FAM76B, FAM78A, FAM78B, FAM81A, FAM86B1, FAM86B2, FAM86C1P, FAM89A, FAM89B, FAM8A1, FAM91A1, FAM9B, FAN1, FANCA, FANCB, FANCC, FANCD2, FANCE, FANCG,
FANCI, FANCM, FANK1, FAP, FAR1, FAR2, FARP1, FARP2, FARS2, FARSA, FARSB, FAS, FASLG, FASN, FASTK, FASTKD1, FASTKD2, FASTKD3, FASTKD4, FASTKD5, FAT1, FAT2, FAT3, FAT4, FAU,
FAXC, FAXDC2, FBF1, FBH1, FBL, FBLIM1, FBLN1, FBLN2, FBLN5, FBN1, FBN2, FBN3, FBP1, FBP2, FBRS, FBRSL1, FBXL12, FBXL13, FBXL14, FBXL15, FBXL16, FBXL17, FBXL18, FBXL19, FBXL2,
FBXL20, FBXL22, FBXL3, FBXL4, FBXL5, FBXL6, FBXL7, FBXL8, FBXL9P, FBXO10, FBXO11, FBXO15, FBXO16, FBXO17, FBXO2, FBXO21, FBXO22, FBXO24, FBXO25, FBXO27, FBXO28, FBXO3, FBXO30, FBXO31, FBXO32,
FBXO33, FBXO34, FBXO36, FBXO38, FBXO39, FBXO4, FBXO41, FBXO42, FBXO43, FBXO44, FBXO45, FBXO46, FBXO47, FBXO48, FBXO5, FBXO6, FBXO7, FBXO8, FBXO9, FBXW11, FBXW2, FBXW4, FBXW5, FBXW7, FBXW8,
FBXW9, FCER2, FCF1, FCGR2A, FCGRT, FCHO1, FCHO2, FCHSD1, FCHSD2, FCMR, FCN1, FCN2, FCN3, FCRL3, FCRL5, FCRLA, FCRLB, FCSK, FDFT1, FDPS, FDX1, FDX2, FDXACB1, FDXR, FECH,
FEM1A, FEM1B, FEM1C, FER, FER1L6, FERD3L, FERMT1, FERMT2, FERMT3, FERRY3, FES, FEV, FEZ1, FEZ2, FEZF1, FGA, FGD1, FGD2, FGD3, FGD4, FGD5, FGD6, FGF1, FGF10, FGF11,
FGF12, FGF13, FGF14, FGF18, FGF19, FGF2, FGF22, FGF3, FGF4, FGF5, FGF8, FGF9, FGFR1, FGFR1OP2, FGFR2, FGFR3, FGFR4, FGFRL1, FGGY, FGL1, FGR, FH, FHAD1, FHDC1, FHIP1A,
FHIP1B, FHIP2A, FHIP2B, FHIT, FHL1, FHL2, FHL3, FHOD1, FHOD3, FIBCD1, FIBIN, FIBP, FICD, FIG4, FIGLA, FIGN, FIGNL1, FIGNL2, FILIP1, FILIP1L, FIMP1, FIP1L1, FIRRM, FIS1, FITM2,
FIZ1, FJX1, FKBP10, FKBP11, FKBP14, FKBP15, FKBP1A, FKBP1B, FKBP2, FKBP3, FKBP4, FKBP5, FKBP6, FKBP7, FKBP8, FKBP9, FKBPL, FKRP, FKSG49, FKSG59, FKTN, FLAD1, FLCN, FLG, FLI1,
FLII, FLNA, FLNB, FLNC, FLOT1, FLOT2, FLRT1, FLRT2, FLT1, FLT3, FLT3LG, FLT4, FLVCR1, FLVCR2, FLYWCH1, FLYWCH2, FMC1, FMN1, FMN2, FMNL1, FMNL2, FMNL3, FMO5, FMOD, FMR1,
FN1, FN3K, FN3KRP, FNBP1, FNBP1L, FNDC1, FNDC10, FNDC11, FNDC3A, FNDC3B, FNDC4, FNDC5, FNDC7, FNDC8, FNIP1, FNIP2, FNTA, FNTB, FOCAD, FOLH1, FOLR1, FOLR3, FOS, FOSB, FOSL1,
FOSL2, FOXA1, FOXA2, FOXA3, FOXB1, FOXB2, FOXC1, FOXC2, FOXD1, FOXD2, FOXD3, FOXE1, FOXE3, FOXF1, FOXF2, FOXG1, FOXH1, FOXI1, FOXI2, FOXI3, FOXJ1, FOXJ2, FOXJ3, FOXK1, FOXK2,
FOXL1, FOXL2, FOXL2NB, FOXM1, FOXN1, FOXN2, FOXN3, FOXN4, FOXO1, FOXO3, FOXO4, FOXO6, FOXP1, FOXP2, FOXP4, FOXQ1, FOXR1, FOXRED1, FOXRED2, FOXS1, FPGS, FPGT, FPR2, FRA10AC1, FRAS1,
FRAT1, FRAT2, FREM2, FREM3, FRG1, FRG2C, FRK, FRMD1, FRMD3, FRMD4A, FRMD4B, FRMD5, FRMD6, FRMD7, FRMD8, FRMPD1, FRMPD2, FRMPD3, FRMPD4, FRS2, FRS3, FRY, FRYL, FRZB, FSAF1,
FSCB, FSCN1, FSCN2, FSD1, FSD1L, FSD2, FSHR, FSIP1, FST, FSTL1, FSTL3, FSTL4, FSTL5, FTCD, FTH1, FTHL17, FTL, FTMT, FTO, FTSJ1, FTSJ3, FUBP1, FUBP3, FUCA1, FUCA2,
FUNDC1, FUNDC2, FUOM, FURIN, FUS, FUT1, FUT4, FUT5, FUT6, FUT7, FUT8, FUZ, FXN, FXR1, FXR2, FXYD2, FXYD3, FXYD4, FXYD5, FXYD6, FXYD7, FYB2, FYCO1, FYN, FYRD1,
FYTTD1, FZD1, FZD10, FZD2, FZD4, FZD5, FZD6, FZD7, FZD8, FZD9, FZR1, G0S2, G2E3, G3BP1, G3BP2, G6PC1, G6PC3, G6PD, GAA, GAB1, GAB2, GAB4, GABARAP, GABARAPL1, GABARAPL2,
GABBR1, GABBR2, GABPA, GABPB1, GABPB2, GABRA1, GABRA3, GABRA5, GABRB1, GABRB2, GABRB3, GABRD, GABRE, GABRG3, GABRQ, GABRR1, GABRR2, GAD1, GAD2, GADD45A, GADD45B, GADD45G, GADD45GIP1, GADL1, GAK,
GAL, GAL3ST2, GAL3ST3, GAL3ST4, GALC, GALE, GALK1, GALK2, GALM, GALNS, GALNT1, GALNT10, GALNT11, GALNT12, GALNT13, GALNT14, GALNT15, GALNT16, GALNT17, GALNT18, GALNT2, GALNT4, GALNT5, GALNT6, GALNT7,
GALNT8, GALNT9, GALNTL6, GALP, GALR1, GALR3, GALT, GAMT, GAN, GANAB, GANC, GAP43, GAPDH, GAPDHS, GAPVD1, GAR1, GAREM1, GAREM2, GARIN5A, GARIN5B, GARNL3, GARRE1, GARS1, GART, GAS1,
GAS2, GAS2L1, GAS2L3, GAS6, GAS7, GASK1A, GATA1, GATA2, GATA3, GATA4, GATA5, GATA6, GATAD1, GATAD2A, GATAD2B, GATB, GATC, GATD1, GATD3, GATD3B, GATM, GBA1, GBA2, GBE1, GBF1,
GBGT1, GBP1, GBX1, GBX2, GC, GCA, GCAT, GCC1, GCC2, GCDH, GCG, GCGR, GCH1, GCHFR, GCK, GCKR, GCLC, GCLM, GCM2, GCN1, GCNA, GCNT1, GCNT2, GCNT4, GCSAM,
GCSAML, GCSH, GDA, GDAP1, GDAP1L1, GDAP2, GDE1, GDF1, GDF10, GDF11, GDF15, GDF5, GDF6, GDF7, GDF9, GDI1, GDI2, GDNF, GDPD3, GDPD5, GDPGP1, GEM, GEMIN2, GEMIN4, GEMIN5,
GEMIN6, GEMIN7, GEMIN8, GEN1, GET1, GET3, GET4, GFAP, GFER, GFI1, GFI1B, GFM1, GFM2, GFOD1, GFOD2, GFPT1, GFPT2, GFRA2, GFRA3, GFRA4, GFUS, GFY, GGA1, GGA2, GGA3,
GGACT, GGCT, GGCX, GGH, GGN, GGNBP2, GGPS1, GGT1, GGT5, GGT6, GGT7, GGTLC2, GH1, GH2, GHITM, GHR, GHRHR, GHRL, GHSR, GID4, GID8, GIGYF1, GIGYF2, GIMAP1, GIMAP1-GIMAP5,
GIMAP5, GIMAP6, GIMAP8, GIN1, GINM1, GINS1, GINS2, GINS3, GINS4, GIP, GIPC1, GIPC2, GIPC3, GIPR, GIT1, GIT2, GJA10, GJA3, GJA4, GJA5, GJB1, GJB2, GJB3, GJC1, GJC2,
GJC3, GJD3, GK, GK5, GKAP1, GKN2, GLA, GLB1, GLB1L2, GLB1L3, GLCCI1, GLCE, GLDC, GLDN, GLE1, GLG1, GLI1, GLI2, GLI3, GLI4, GLIPR1L1, GLIPR2, GLIS1, GLIS2, GLIS3,
GLMN, GLMP, GLO1, GLOD4, GLP1R, GLP2R, GLRA1, GLRA3, GLRX, GLRX2, GLRX3, GLRX5, GLS, GLS2, GLT1D1, GLT6D1, GLT8D1, GLT8D2, GLTP, GLTPD2, GLUD1, GLUL, GLYAT, GLYATL1, GLYCTK,
GLYR1, GM2A, GMCL1, GMDS, GMEB1, GMEB2, GMFB, GMFG, GMIP, GML, GMPPA, GMPPB, GMPR, GMPR2, GMPS, GNA11, GNA12, GNA13, GNA15, GNAI1, GNAI2, GNAL, GNAO1, GNAQ, GNAS,
GNAT2, GNAZ, GNB1, GNB1L, GNB2, GNB4, GNB5, GNE, GNG10, GNG12, GNG13, GNG2, GNG3, GNG4, GNG5, GNG7, GNG8, GNGT1, GNGT2, GNL1, GNL2, GNL3, GNL3L, GNMT, GNPAT,
GNPDA1, GNPNAT1, GNPTAB, GNPTG, GNS, GOLGA1, GOLGA2, GOLGA3, GOLGA5, GOLGA6L2, GOLGA6L9, GOLGA7, GOLGA7B, GOLGA8A, GOLGA8B, GOLGB1, GOLIM4, GOLM1, GOLM2, GOLPH3, GOLPH3L, GOLT1A, GOLT1B, GON4L, GON7,
GOPC, GORAB, GORASP1, GORASP2, GOSR1, GOSR2, GOT1, GOT2, GP1BB, GP2, GP6, GPA33, GPAA1, GPALPP1, GPAM, GPANK1, GPAT2, GPAT3, GPAT4, GPATCH11, GPATCH2, GPATCH2L, GPATCH3, GPATCH4, GPATCH8,
GPBAR1, GPBP1, GPBP1L1, GPC1, GPC2, GPC3, GPC5, GPC6, GPCPD1, GPD1, GPD1L, GPD2, GPER1, GPHN, GPHRB, GPI, GPIHBP1, GPKOW, GPLD1, GPM6B, GPN1, GPN2, GPN3, GPNMB, GPR101,
GPR107, GPR108, GPR12, GPR132, GPR135, GPR137, GPR137B, GPR137C, GPR142, GPR143, GPR146, GPR150, GPR151, GPR153, GPR155, GPR156, GPR157, GPR158, GPR15LG, GPR160, GPR161, GPR162, GPR17, GPR174, GPR176,
GPR180, GPR183, GPR19, GPR20, GPR21, GPR26, GPR3, GPR35, GPR37, GPR37L1, GPR39, GPR4, GPR45, GPR55, GPR6, GPR61, GPR63, GPR68, GPR78, GPR83, GPR84, GPR85, GPR87, GPR88, GPRC5A,
GPRC5B, GPRC5C, GPRIN1, GPRIN2, GPRIN3, GPS1, GPS2, GPSM1, GPSM2, GPSM3, GPT, GPT2, GPX1, GPX2, GPX4, GPX5, GPX7, GPX8, GRAMD1A, GRAMD1B, GRAMD1C, GRAMD2A, GRAMD2B, GRAMD4, GRAP2,
GRB10, GRB14, GRB2, GRB7, GREB1, GREB1L, GREM1, GRHL1, GRHL2, GRHL3, GRHPR, GRIA1, GRIA2, GRIA3, GRIA4, GRID1, GRID2IP, GRIFIN, GRIK1, GRIK2, GRIK3, GRIK4, GRIK5, GRIN1, GRIN2A,
GRIN2C, GRIN2D, GRIN3B, GRINA, GRIP1, GRIP2, GRIPAP1, GRK1, GRK2, GRK3, GRK4, GRK5, GRK6, GRK7, GRM1, GRM2, GRM3, GRM4, GRM5, GRM6, GRM7, GRM8, GRN, GRP, GRPEL1,
GRPEL2, GRSF1, GRTP1, GRWD1, GRXCR2, GSAP, GSC, GSC2, GSDMA, GSDMB, GSDMC, GSDMD, GSDME, GSE1, GSG1L, GSK3A, GSK3B, GSKIP, GSN, GSPT1, GSPT2, GSR, GSS, GSTA4, GSTA5,
GSTCD, GSTK1, GSTM2, GSTM3, GSTM4, GSTM5, GSTO1, GSTO2, GSTP1, GSTZ1, GSX1, GTF2A1, GTF2A2, GTF2B, GTF2E2, GTF2F1, GTF2F2, GTF2H1, GTF2H3, GTF2H4, GTF2H5, GTF2I, GTF2IRD1, GTF2IRD2, GTF2IRD2B,
GTF3A, GTF3C1, GTF3C2, GTF3C3, GTF3C4, GTF3C5, GTF3C6, GTPBP1, GTPBP10, GTPBP2, GTPBP3, GTPBP4, GTPBP6, GTPBP8, GTSF1, GUCA1A, GUCA2A, GUCA2B, GUCD1, GUCY1A2, GUCY1B1, GUCY2D, GUCY2F, GUF1, GUK1,
GULP1, GUSB, GVQW3, GXYLT1, GXYLT2, GYG1, GYPA, GYPB, GYPC, GYPE, GYS1, GYS2, GZF1, GZMM, H1-0, H1-1, H1-10, H1-2, H1-3, H1-4, H1-5, H2AC11, H2AC12, H2AC18, H2AC20,
H2AC21, H2AC25, H2AC4, H2AC6, H2AC7, H2AX, H2AZ1, H2AZ2, H2BC11, H2BC12, H2BC13, H2BC14, H2BC15, H2BC17, H2BC18, H2BC21, H2BC26, H2BC3, H2BC4, H2BC5, H2BC9, H3-3A, H3-4, H3C1, H4C1,
H6PD, HAAO, HABP4, HACD1, HACD2, HACD3, HACE1, HACL1, HACL2, HADH, HADHA, HADHB, HAGH, HAGHL, HAL, HAMP, HAND1, HAND2, HAO1, HAP1, HAPLN3, HAPLN4, HAPSTR1, HARBI1, HARS1,
HARS2, HAS1, HAS3, HASPIN, HAT1, HAUS1, HAUS2, HAUS3, HAUS4, HAUS5, HAUS7, HAUS8, HAVCR2, HAX1, HBA1, HBE1, HBEGF, HBG2, HBM, HBP1, HBQ1, HBS1L, HBZ, HCCS, HCFC1,
HCFC1R1, HCFC2, HCK, HCN1, HCN2, HCN3, HCN4, HCRT, HCRTR1, HCST, HDAC1, HDAC10, HDAC11, HDAC2, HDAC3, HDAC4, HDAC5, HDAC6, HDAC7, HDAC9, HDDC2, HDDC3, HDGF, HDGFL1, HDGFL2,
HDGFL3, HDHD2, HDHD3, HDHD5, HDIP1, HDLBP, HEATR1, HEATR3, HEATR4, HEATR5A, HEATR5B, HEATR6, HEBP1, HEBP2, HECA, HECTD1, HECTD2, HECTD3, HECTD4, HECW1, HECW2, HEG1, HELB, HELLS, HELQ,
HELT, HELZ, HELZ2, HEMK1, HEMK2, HENMT1, HEPACAM, HEPH, HEPHL1, HERC1, HERC2, HERC3, HERC4, HERC5, HERC6, HERPUD1, HERPUD2, HES1, HES2, HES3, HES4, HES5, HES6, HES7, HESX1,
HEXA, HEXB, HEXD, HEXIM1, HEXIM2, HEY1, HEY2, HEYL, HFE, HFM1, HGD, HGFAC, HGH1, HGS, HGSNAT, HHAT, HHATL, HHEX, HHIP, HHIPL1, HHLA2, HIBADH, HIBCH, HIC1, HIC2,
HID1, HIF1A, HIF1AN, HIF3A, HIGD1A, HIGD2A, HIGD2B, HIKESHI, HILPDA, HINFP, HINT1, HINT2, HINT3, HIP1, HIP1R, HIPK1, HIPK2, HIPK3, HIPK4, HIRA, HIRIP3, HIVEP1, HIVEP2, HIVEP3, HJV,
HK1, HK2, HK3, HKDC1, HLA-B, HLA-DMA, HLA-DMB, HLA-DOA, HLA-DPA1, HLA-DPB1, HLA-DQA1, HLA-DRB1, HLA-DRB5, HLA-F, HLCS, HLF, HLTF, HLX, HM13, HMBOX1, HMBS, HMCES, HMCN2, HMG20A, HMG20B,
HMGA1, HMGA2, HMGB1, HMGB2, HMGB3, HMGCL, HMGCR, HMGCS1, HMGN1, HMGN2, HMGN3, HMGN4, HMGN5, HMGXB3, HMGXB4, HMMR, HMOX1, HMOX2, HMX2, HMX3, HNF4A, HNF4G, HNMT, HNRNPA0, HNRNPA1,
HNRNPA2B1, HNRNPA3, HNRNPAB, HNRNPC, HNRNPD, HNRNPDL, HNRNPF, HNRNPH1, HNRNPH2, HNRNPH3, HNRNPK, HNRNPL, HNRNPLL, HNRNPM, HNRNPR, HNRNPU, HNRNPUL1, HNRNPUL2, HNRNPUL2-BSCL2, HOMER1, HOMER2, HOMER3, HOMEZ, HOOK1, HOOK2,
HOOK3, HOPX, HORMAD1, HORMAD2, HOXA1, HOXA10, HOXA11, HOXA13, HOXA4, HOXA6, HOXA7, HOXA9, HOXB1, HOXB13, HOXB2, HOXB3, HOXB4, HOXB5, HOXB6, HOXB7, HOXB8, HOXB9, HOXC10, HOXC12, HOXC13,
HOXC4, HOXC5, HOXC6, HOXC9, HOXD1, HOXD10, HOXD11, HOXD13, HOXD3, HOXD4, HOXD8, HOXD9, HP, HP1BP3, HPCA, HPCAL1, HPCAL4, HPD, HPDL, HPF1, HPGD, HPN, HPR, HPRT1, HPS1,
HPS3, HPS4, HPS5, HPS6, HPSE, HPSE2, HPX, HR, HRAS, HRC, HRCT1, HRG, HRH1, HRH2, HRH3, HRH4, HROB, HS1BP3, HS2ST1, HS3ST1, HS3ST2, HS3ST3A1, HS3ST3B1, HS3ST4, HS3ST6,
HS6ST1, HS6ST2, HS6ST3, HSBP1, HSBP1L1, HSCB, HSD11B1, HSD11B1L, HSD11B2, HSD17B1, HSD17B10, HSD17B11, HSD17B12, HSD17B14, HSD17B2, HSD17B3, HSD17B4, HSD17B6, HSD17B7, HSD17B8, HSD3B7, HSDL1, HSDL2, HSF1, HSF2,
HSF2BP, HSF4, HSF5, HSH2D, HSP90AA1, HSP90AB1, HSP90B1, HSPA12B, HSPA13, HSPA14, HSPA1A, HSPA1B, HSPA1L, HSPA2, HSPA4, HSPA4L, HSPA5, HSPA6, HSPA8, HSPA9, HSPB1, HSPB2, HSPB2-C11orf52, HSPB3, HSPB6,
HSPB7, HSPB8, HSPB9, HSPBP1, HSPD1, HSPE1, HSPE1-MOB4, HSPG2, HSPH1, HTATIP2, HTATSF1, HTD2, HTR1B, HTR1D, HTR1E, HTR3A, HTR3C, HTR4, HTR5A, HTR7, HTRA1, HTRA2, HTRA3, HTT, HUNK,
HUS1, HUWE1, HVCN1, HYAL1, HYAL2, HYAL3, HYCC1, HYCC2, HYDIN, HYI, HYKK, HYLS1, HYOU1, HYPK, IAH1, IARS1, IARS2, IBA57, IBTK, ICA1, ICA1L, ICAM1, ICAM2, ICAM3, ICAM4,
ICAM5, ICE1, ICE2, ICMT, ICOSLG, ID1, ID2, ID3, ID4, IDE, IDH1, IDH2, IDH3A, IDH3B, IDH3G, IDI1, IDNK, IDO2, IDS, IDUA, IER2, IER3, IER5, IER5L, IFFO1,
IFFO2, IFI16, IFI27L2, IFI30, IFI35, IFI6, IFIT1, IFIT3, IFITM1, IFITM10, IFITM2, IFITM3, IFNAR1, IFNAR2, IFNG, IFNGR1, IFNGR2, IFNL1, IFNL2, IFNL3, IFNLR1, IFRD1, IFT122, IFT140, IFT172,
IFT20, IFT22, IFT25, IFT27, IFT38, IFT43, IFT46, IFT52, IFT54, IFT56, IFT57, IFT70A, IFT70B, IFT74, IFT80, IFT81, IFT88, IFTAP, IGBP1, IGDCC3, IGDCC4, IGF1, IGF1R, IGF2, IGF2BP1,
IGF2BP2, IGF2BP3, IGF2R, IGFALS, IGFBP2, IGFBP3, IGFBP4, IGFBP5, IGFBP6, IGFBP7, IGFBPL1, IGFL2, IGFL3, IGFL4, IGFLR1, IGFN1, IGHA1, IGHA2, IGHD, IGHD3-10, IGHD3-9, IGHG3, IGHM, IGHMBP2, IGHV1-24,
IGHV3-21, IGHV3-38, IGHV5-51, IGKV1-39, IGKV1-5, IGKV1D-39, IGLC2, IGLC3, IGLC7, IGLL1, IGLL5, IGLON5, IGLV1-36, IGLV1-40, IGLV1-44, IGLV1-47, IGLV1-50, IGLV1-51, IGLV10-54, IGLV11-55, IGLV2-11, IGLV2-14, IGLV2-23, IGLV2-33, IGLV3-1,
IGLV3-10, IGLV3-12, IGLV3-16, IGLV3-19, IGLV3-21, IGLV3-27, IGLV3-32, IGLV3-9, IGLV4-3, IGLV4-60, IGLV5-37, IGLV5-45, IGLV5-48, IGLV5-52, IGLV6-57, IGLV7-43, IGLV7-46, IGLV8-61, IGLV9-49, IGSF1, IGSF11, IGSF21, IGSF22, IGSF3, IGSF5,
IGSF8, IGSF9, IGSF9B, IHH, IK, IKBIP, IKBKB, IKBKE, IKBKG, IKZF1, IKZF2, IKZF3, IKZF4, IKZF5, IL10, IL10RA, IL10RB, IL11, IL11RA, IL12A, IL12B, IL12RB1, IL12RB2, IL13, IL13RA1,
IL15, IL15RA, IL16, IL17B, IL17C, IL17D, IL17RA, IL17RB, IL17RC, IL17RD, IL17RE, IL17REL, IL18BP, IL18R1, IL1B, IL1R1, IL1R2, IL1RAP, IL1RAPL1, IL1RAPL2, IL1RN, IL2, IL20RA, IL20RB, IL21R,
IL23A, IL23R, IL24, IL26, IL27, IL27RA, IL2RB, IL2RG, IL3, IL31RA, IL32, IL34, IL36R, IL37, IL4, IL40, IL4I1, IL4R, IL5, IL5RA, IL6, IL6R, IL6ST, IL7R, IL9R,
ILDR1, ILDR2, ILF2, ILF3, ILK, ILKAP, ILRUN, IMMP1L, IMMP2L, IMMT, IMP3, IMP4, IMPA1, IMPA2, IMPACT, IMPDH1, IMPDH2, IMPG1, IMPG2, INA, INAFM1, INAFM2, INAVA, INCA1, INCENP,
INF2, ING1, ING2, ING3, ING4, ING5, INHA, INHBA, INHBB, INHBC, INHBE, INIP, INKA2, INMT, INO80, INO80B, INO80B-WBP1, INO80C, INO80E, INPP1, INPP4A, INPP4B, INPP5A, INPP5B, INPP5D,
INPP5E, INPP5F, INPP5J, INPPL1, INS-IGF2, INSC, INSIG1, INSIG2, INSL3, INSM1, INSR, INSRR, INSYN2A, INTS1, INTS10, INTS11, INTS12, INTS13, INTS14, INTS15, INTS2, INTS3, INTS4, INTS5, INTS6
